# protein hexamerization

Organism: Xenopus laevis
Source: Gene Ontology annotations
Aspect: biological process
Evidence codes: IDA direct assay; IEA electronic annotation; ISS sequence or structural similarity

The formation of a protein hexamer, a macromolecular structure consisting of six noncovalently associated identical or nonidentical subunits.

Genes annotated directly (3):
- itln1.L (intelectin 1 L homeolog): acts upstream of or within, IDA PMID:15537792
- spast.S (spastin S homeolog): acts upstream of or within, ISS; IEA
- spast.L (spastin L homeolog): acts upstream of or within, IEA

Genes annotated directly: acts upstream of or within, ISS (4):
fignl1.L, nme3.L, nme3.S, prps2.L

Identifier: GO:0034214
Synonyms: protein hexamer assembly; protein hexamer biosynthesis; protein hexamer biosynthetic process; protein hexamer formation
Parent terms: is a protein complex oligomerization
